# Decreased Circulating Fructosamine Level (MP:0010088)

Organism: Mus musculus
Source: Enrichr library KOMP2 Mouse Phenotypes 2022
Set type: genes associated with a phenotype
Resource: https://www.mousephenotype.org/

Genes (80):
Actl10, Aff3, Ampd2, Ap2a2, Ap3s2, Arhgap17, Arhgap30, Armc2, Arpc1b, Atxn3, Ccdc122, Ccdc127, Ceacam3, Clpp, Col4a2, Col4a5, Commd9, Comt, Csnk1g3, Cxcr2, Dbn1, Dcbld2, Dynll1, Eps8l2, Fbxo7,
Fcho2, Galnt18, Gdap2, Gmip, Gsk3a, Hddc2, Hexb, Ifnar1, Itch, Izumo1r, Jmjd4, Man2b2, Map3k1, Med23, Micu2, Myl12b, Nedd1, Nhp2, P3h2, Pam, Pank3, Pdgfrb, Peds1, Pes1, Pfn1,
Plekhm2, Ppy, Prkaa2, Rap1gap, Sag, Sik3, Slc16a2, Gda, Slc5a7, Slc7a2, Slc7a8, Snx8, Susd6, Syt4, Tbc1d22a, Tex261, Tff1, Tmco2, Tmem178b, Tmem51, Tnip1, Usp15, Usp21, Usp54, Vgf,
Vil1, Vps13c, Wrap53, Zmym4, Zranb2
